# taurine transmembrane transport

Organism: Danio rerio
Source: Gene Ontology annotations
Aspect: biological process
Evidence codes: IBA biological aspect of ancestor; IDA direct assay

The directed movement of taurine into, out of or within a cell, or between cells, by means of some agent such as a transporter or pore.

Genes annotated directly (2):
- slc6a6a (solute carrier family 6 member 6a): involved in, IBA
- slc6a6b (solute carrier family 6 member 6b): acts upstream of or within, IDA PMID:18407297

Identifier: GO:0015734
Parent terms: is a alkanesulfonate transmembrane transport; is a nitrogen compound transport
